CEBPG (Homo sapiens): relations recorded in curated interaction databases

CEBPG interacts with ACTA1 (BioGRID) [PMID 35831314]; ALOX5AP (BIND) [PMID 16054042]; ATF2 (BIND/IntAct/BioGRID/HPRD) [PMID 12805554, 20102225, 23661758, 33961781]; ATF3 (BIND/IntAct/BioGRID) [PMID 12805554, 20102225, 20211142, 23661758]; ATF4 (BIND/IntAct/BioGRID/HPRD) [PMID 1371974, 12805554, 20102225, 20211142, 23661758, 25416956 and 1 more]; ATF5 (BIND/IntAct/BioGRID/HPRD) [PMID 1371974, 12805554, 20102225, 20211142, 23661758, 32296183]; ATF7 (BIND/IntAct/BioGRID) [PMID 12805554, 20102225, 33961781]; BATF (BIND/IntAct/BioGRID) [PMID 12805554, 20102225, 23661758]; BATF2 (IntAct/BioGRID) [PMID 23661758]; BATF3 (BIND/IntAct/BioGRID) [PMID 12805554, 20102225, 23661758]; CCDC106 (BioGRID) [PMID 33961781]; CCDC85B (BioGRID) [PMID 33961781]; CCDC85C (BioGRID) [PMID 33961781]; CDK2 (BioGRID) [PMID 12757710]; CEBPA (BIND/IntAct/BioGRID) [PMID 12805554, 20102225, 23661758]; CEBPB (BIND/IntAct/BioGRID/HPRD) [PMID 12177065, 12805554, 20102225]; CEBPD (BIND/IntAct/HPRD) [PMID 12177065, 12805554, 20102225]; CEBPE (BIND/IntAct/BioGRID) [PMID 12805554, 15588942, 23661758]; CLN5 (BIND) [PMID 16054042]; CREB3 (BIND/IntAct/BioGRID) [PMID 12805554, 23661758]; CREB3L1 (BIND) [PMID 12805554]; CREB3L3 (BIND/HPRD) [PMID 12805554]; CREB3L4 (BIND) [PMID 12805554]; CREB5 (BIND/BioGRID) [PMID 12805554, 33961781]; DBP (BIND/IntAct/BioGRID) [PMID 12805554, 23661758].
CEBPG interacts with DDIT3 (BIND/IntAct/BioGRID/HPRD) [PMID 12618752, 12805554, 16189514, 20102225, 20211142, 23661758 and 2 more]; DDX3Y (BIND) [PMID 16054042]; EEF1A2 (BioGRID) [PMID 33961781]; ELAVL1 (BioGRID) [PMID 19322201]; F7 (BIND) [PMID 16054042]; FOS (BIND/IntAct/BioGRID/HPRD) [PMID 7665092, 12805554, 23661758, 31467278]; FOSL1 (BIND/IntAct/BioGRID) [PMID 12805554, 23661758]; FOSL2 (BIND) [PMID 12805554]; GOPC (BioGRID) [PMID 33961781]; GRB2 (BioGRID) [PMID 35831314]; GTF2F2 (HPRD) [PMID 8628277]; H4C1 (BioGRID) [PMID 30804502]; H4C11 (BioGRID) [PMID 30804502]; H4C12 (BioGRID) [PMID 30804502]; H4C13 (BioGRID) [PMID 30804502]; H4C14 (BioGRID) [PMID 30804502]; H4C15 (BioGRID) [PMID 30804502]; H4C16 (BioGRID) [PMID 30804502]; H4C2 (BioGRID) [PMID 30804502]; H4C3 (BioGRID) [PMID 30804502]; H4C4 (BioGRID) [PMID 30804502]; H4C5 (BioGRID) [PMID 30804502]; H4C6 (BioGRID) [PMID 30804502]; H4C8 (BioGRID) [PMID 30804502]; H4C9 (BioGRID) [PMID 30804502].
CEBPG interacts with HLF (BIND) [PMID 12805554]; HS6ST3 (BIND) [PMID 16054042]; HSPA4 (BioGRID) [PMID 35831314]; HSPA4L (BioGRID) [PMID 35831314]; ING1 (BIND) [PMID 16054042]; INSYN1 (BioGRID) [PMID 33961781]; JUN (IntAct/BioGRID) [PMID 23661758, 33961781]; JUND (BioGRID) [PMID 33961781]; KATNAL1 (BIND) [PMID 16054042]; KIF2A (BioGRID) [PMID 35831314]; KIF5A (BioGRID) [PMID 33961781]; KLC2 (BioGRID) [PMID 35831314]; KLF5 (BIND/BioGRID) [PMID 16054042]; KRT38 (BioGRID) [PMID 33961781]; LMO7 (BIND) [PMID 16054042]; MAFK (BIND) [PMID 12805554]; MCF2L (BIND) [PMID 16054042]; MIR17HG (BIND) [PMID 16054042]; MLLT6 (IntAct/BioGRID/HPRD) [PMID 16189514, 28514442, 33961781]; MYCBP2 (BIND) [PMID 16054042]; MYZAP (IntAct/BioGRID/HPRD) [PMID 16189514]; NBR1 (BioGRID) [PMID 33961781]; NFE2L2 (IntAct/BioGRID) [PMID 32911434]; NFIL3 (BIND) [PMID 12805554]; NUCB2 (BioGRID) [PMID 33961781].
CEBPG interacts with NUDT21 (BioGRID) [PMID 35831314]; PCCA (BIND) [PMID 16054042]; PFDN6 (IntAct/BioGRID) [PMID 32296183]; PLAU (BioGRID) [PMID 23661758]; POLR2M (IntAct/BioGRID/HPRD) [PMID 16189514]; PPP1CA (BioGRID) [PMID 35831314]; PPP1R7 (BioGRID) [PMID 35831314]; PRR20C (BIND) [PMID 16054042]; PRR20E (BIND) [PMID 16054042]; RABGAP1 (BioGRID) [PMID 35831314]; RBMX (BioGRID) [PMID 35831314]; RFXAP (BIND) [PMID 16054042]; SEC23IP (BioGRID) [PMID 35831314]; SNAPIN (BioGRID) [PMID 33961781]; SPATA13 (BIND) [PMID 16054042]; SPDL1 (BioGRID) [PMID 33961781]; SRC (BioGRID) [PMID 33961781]; STUB1 (BioGRID) [PMID 35831314]; TEDC1 (BioGRID) [PMID 33961781]; TEF (BIND) [PMID 12805554]; TRIM13 (BIND) [PMID 16054042]; UBA2 (BioGRID) [PMID 35831314]; VARS1 (BioGRID) [PMID 33961781]; ZC3H10 (BioGRID) [PMID 33961781].
CEBPG is in a complex with ATF4 (IntAct) [PMID 14681455, 23661758, 28186491, 28566324]; ATF5 (IntAct) [PMID 14681455, 23661758, 28186491]; ATF7 (IntAct) [PMID 14681455, 20102225, 23661758, 28186491]; BATF (IntAct) [PMID 14681455, 23661758, 28186491]; BATF2 (IntAct) [PMID 14681455, 23661758, 28186491]; BATF3 (IntAct) [PMID 14681455, 23661758, 28186491].